Gene list: UO31
Species: Homo sapiens
Database: Harmonizome dataset BioGPS Cell Line Gene Expression Profiles
Description: Human renal cancer cell line. (BRENDA Tissue and Enzyme Source Ontology, BTO_0004234)
Set type: cell line
Association: gene-cell line associations by differential expression of gene across cell lines
Measurement: gene expression by microarray

High expression (416):
ENTPD7, PTGIS, MYRF, CXCL6, C3orf52, CLEC4E, GDF5, NEK11, FOXL2, INHBA, TRHDE, PSMD2, ACO1, CASK, EXTL3, SPAG1, DAPK3, COTL1, DOT1L, SMTN, TELO2, PVR, PML, ENTPD3, PAK3,
CDH4, WSCD1, IL32, ARHGEF26, USP2, RAD51D, CYP24A1, KIFC3, WDR37, GGA2, JPT2, CFAP74, NUDC, CHIT1, OSBPL3, PKIA, DNASE1L2, MEAK7, LINC00472, XPO6, PTPN11, USP10, OR7C2, RBM19, CEP131,
EPHB1, LAD1, ENTREP2, CHRNB1, CD200, FOXE1, KLK11, ZNF702P, SLC7A2, MAP3K9, BST1, LYPD1, NLRP3, CENPT, NTF3, TEX15, MTHFSD, MS4A6A, ABHD5, BAX, LINC00574, EIF4G1, WDR82, GLYR1, EPS8L2,
TUBA1B, NF2, CLDN1, EPHB2, RIPOR1, RRAD, IFNA10, APBB1IP, HSPA4L, CDCP1, G0S2, COL8A1, TM4SF4, BAIAP2L2, FGF18, TNFSF10, DRC11, FILIP1L, PDE2A, ABCB4, SLC22A3, P2RY2, FOXC2, IL1A, CSF2,
HYI, ALPK3, NCLN, TRPC4, ATP8A2, PPP2R3A, CORO1C, ENDOD1, P3H2, RRP9, KLHL18, ATG7, KDM4D, MARK2, ASTN2, DHCR24, PLCB4, ATP2C1, PROCR, MAPKAPK3, ABTB2, MTCL1, CPPED1, TLR2, PFKP,
F2RL1, PAX8, DYRK2, LYZL6, HMOX2, NR2F2, CXCL1, EDNRA, TADA2A, DENND3, RAB3B, FHOD3, ZBED2, NLRP1, MAMLD1, FAM110B, LRRC20, CCNA1, SOX17, NPY1R, ARAP2, CAMK1D, PDE10A, GAL3ST1, ADCY9,
LIMK1, RPS6KA4, NABP1, SEMA7A, INTS1, POP1, TOP6BL, KCNIP1, ELK3, SELENOT, ZNF185, AP4M1, SCNN1D, REG3A, CALML5, GLTP, OPN1SW, VOPP1, PISD, PRKCI, NSFL1C, FLI1, MRPL15, BTN1A1, CPM,
PRRG1, PDPN, LMNB2, DERA, HAVCR1, NFE2L3, GDPD5, CRNN, ZNF175, TPK1, MALL, CORO2B, ETV6, NCS1, PDZK1IP1, SH3TC1, MN1, KCNK3, MGRN1, NSUN3, DYSF, DCBLD2, NETO2, CTF1, EIF4H,
MSRB1, SRSF9, PAK2, TACC3, TRPM8, KBTBD11, MAPKAP1, MTNR1B, MT1F, TMEM132A, NUP98, CCNF, EHD1, CSNK2A1, GPR173, FAS, SPATS2, ATP2A2, KCNK7, TAAR5, PLEC, HMGA2, UGCG, CEP250, FLNC,
MCAM, WDR6, MT1G, TAX1BP3, TGM2, CAMTA1, PLEKHG3, BICC1, DSCR4, SNX16, RNF40, STARD13, DRAM1, RANGAP1, GFRA1, IL11, TAGLN3, AJAP1, ABCF3, CYRIA, HTR1D, TNFRSF10D, CYTL1, SERPINB2, CREB5,
ARHGAP22, HOXA4, ADAMTS3, RABL3, CAPN15, RAI14, RTEL1, ZYX, COL4A1, TM7SF3, HSPG2, SFRP4, THSD4, ADGRE3, CENPN, TNFRSF12A, KPNA4, SLC7A6, SMARCC1, NAV3, MAPRE1, MCC, NMBR, MT1HL1, CCKBR,
COL17A1, PRKCG, MICAL2, PBX3, HOMER2, REN, RBMS3, RAB21, CD2AP, C1orf159, TMEM115, ASCC3, EIF6, SEMA3E, GNB2, RFWD3, NKX3-1, PLAU, MON1B, PPP1R14D, MRPL3, PLIN1, SIM1, ZFR2, DZIP3,
CDH5, TNIP1, MT1H, OTUB1, KATNB1, ABCF2, EHHADH, LSG1, PDAP1, PHLDA3, GJC1, FGF5, MARCHF3, SUGCT, CCND2, NPPB, TINAGL1, ADAT1, XPC, PTPN14, OPA1, CCT2, FAM131A, NOC4L, KCNMB2,
KRT2, PLEKHA2, HBEGF, MSRA, TAAR3P, SV2B, RBPMS, PGP, PLK1, DDX47, SLC5A7, CBFB, LARS2, GIT2, GRIK3, WWC1, REXO2, EFEMP1, GPT, MALT1, CAPN1, PRKCE, STATH, HOXA1, TUBA1C,
CDV3, COL4A2, SIRPA, LHB, IFNA4, GTF3C1, RABEP2, SLN, ENG, OBP2A, USB1, ZGPAT, METTL22, MTMR2, CSE1L, RPS27L, IFNA16, GTF2E1, IDI2-AS1, KRT19, RBCK1, TMEM242, TDP1, AMIGO2, FFAR3,
GCGR, ARPC3, SMURF1, ETS1, BNC1, ABCB1, CXCL5, GREM1, NTM, MLLT3, PORCN, RPGRIP1L, C3, DHX38, CCIN, LEPROT, TBC1D2B, PTPRF, BAIAP3, LMCD1, FANCA, DUSP7, FADS3, FN3K, RFX7,
TPX2, ANKRD7, GPR21, HSP90AA1, SLC12A9, TAF9B, TBC1D22B, MYLK, APPL2, DDX19A, DDX23, PPP2CB, RHOA, LCAT, UMPS, CD180

Low expression (1071):
SPEF1, SLC11A1, SLCO2A1, MRNIP, PRSS22, PARP16, CA11, EFNA3, TNNT3, NXPH4, SPINK4, CRTC1, NDRG2, FAM153A, CLDN9, HCN2, KSR1, CD27, ENTREP1, RPAP1, MAP2K5, LRRC41, SLC22A14, ZNF576, TAFAZZIN,
SERF2, CYP2D6, TFEB, KLF13, SMIM8, TRGV5, GARRE1, NOP10, NALF2, BNIP1, RHO, GDPD2, TP53BP1, ABITRAM, NHERF4, SIRAL2, TET3, SST, WHR1, CYP2B7P, AQP3, CXCR5, AHI1, ADGRL1, IQSEC2,
KLHDC2, COX5B, FOSB, CLEC4M, PMEL, RAB3IL1, MZF1, SDHAF1, ACYP2, HTR6, SLPI, CYP2A7, EMC7, NPAS1, MAPK8IP2, ZRSR2, MCM3AP, FBXO42, CACNA2D2, TNS2, ACVR2A, TBC1D9B, SPANXC, CHRNA2, TMEM94,
SCN10A, SRP14, HECW1, SMYD3, AAMDC, ATG4B, PPIP5K1, RAB4B, PLCD1, VPS39, DNAJC1, IRF2BP1, ALK, DNASE2, HOXD9, USE1, PDK1, ZNRF4, LAX1, CABP1, ETV1, EMX1, PCNX2, MXD3, AKAP5,
GGT1, RMND5B, SLC2A9, ZNF324B, MUC4, NOTCH4, OCA2, GP2, RARG, ANXA9, ASGR2, HLA-DRB1, H2AC17, HTR1A, BMP7, ARHGEF15, CAMK1G, SH3BP2, RAMP3, FAAH, ZNF614, UBOX5, PPM1A, MDH2, RAP1GAP,
PCDHGB5, TMEM59, KCNJ8, CD6, H2BC15, ATG12, GABBR1, DMPK, USP32, CLDN5, KIAA0513, FBXO41, UQCRH, GJB3, PCDH12, ITM2A, ASAP3, FUZ, TMEM87A, MEG3, CD7, ABCG1, CFAP69, CCAR2, L2HGDH,
MID2, BICDL1, RAB3A, RGP1, CACNA1A, ZNF221, C5, SCML2, HOXC5, RHAG, ZNF473, IL36RN, WDR25, NECAB3, XYLT1, QPCTL, UXT, C6orf15, KHK, IRAK4, ERN2, GON4L, SPG11, MECP2, ATP8B2,
ZKSCAN4, S100A1, MUC3B, CACNA1I, TUBGCP4, IFT122, RPRM, TMUB2, FAM174C, KDM7A, EPHB6, YJU2B, PCDHGC3, ZFHX2, COX7A2L, ZNF16, IGLV3-19, HFE, RTF1, ASB8, HRH3, TAOK1, ATG13, SIRT2, FLJ42627,
CTNND2, TESPA1, OPRL1, NIPAL2, EVX1, FANCC, WDR55, DLX4, CLCA1, APOD, SLC26A1, YY1AP1, KRTAP5-8, SLC67A1-AS, ZSCAN31, OLFM1, CES3, PARP6, ALDH1L1, NNAT, VAMP4, LRP3, FIG4, ASPSCR1, PRLH,
TNK2, MMP19, MANBA, MAB21L4, ARMC7, GGTLC1, THTPA, MUC3A, MAT1A, HLA-DOA, ACSF2, MAPRE3, DIO2, PTK2B, PRODH, WDR45, CER1, RGS16, CPT2, MFAP1, RPUSD2, VGF, PI3, REM1, LRP1,
CD1C, PDCD6, ADGRB1, MAGEH1, ATAD2B, LCMT2, MLX, ABHD4, ABCA7, C2orf68, SLC12A2, MPC1, RANBP17, FAM8A1, RNF43, P3H4, APC2, GRIN1, TMCC2, CLDN14, H2AC25, ING4, SCYL3, THAP7, CHAC1,
ESRP2, SH2D3A, CAPN3, OCLM, IL12B, NFKBIL1, KANSL3, UBL4A, PYCR1, RMDN3, ABCC10, SLC30A3, PEAK1, MPP3, SCNM1, APOM, ZFP36, MTHFR, H2BC5, PDE11A, NCF4, LTA, TUBB7P, EIF1, OFD1,
DAO, GABPB1-IT1, CACNA1S, KCNJ5, CPA2, DCAF11, MAPK6, INPP5K, EPS8L1, TBC1D8, STK16, LIN28A, GOLGA8A, NDUFA2, PAQR6, MFSD11, HR, TMT1A, PCBP3, SYP, GPR68, CHKB, ZFP37, COL8A2, GNAL,
SLC8A1, CTRB2, MINDY3, EFNB3, FAXDC2, EYA1, DEF6, REEP2, SPG21, PDE4A, ECH1, EPOR, BGN, ST20, MASP1, IFT22, PER2, ZFP36L2, CBX7, GSTZ1, UFC1, USH1C, LTBP1, RNF5, ANKRD55,
FGFR3, FSD1, MARK1, INF2, CARD9, ENTPD5, SPINK1, RCAN3, PRAMEF12, USP6, AGMAT, ZNF236, LIN37, CLUHP3, PDE7B, CCL7, NPFFR1, LONRF3, UQCRQ, PRKG2, DUSP22, LYRM9, TEX2, DDIT3, HAX1,
HS1BP3, PPP2R3B, GSK3A, ERCC1, SLC7A8, ATP6V1G2, IL13, AKAP7, KRT76, APBA3, YIPF1, VASH1, HDAC6, CSPG4, NDUFAF1, DMXL2, MAOA, CCZ1, COPS2, SLCO1B3, DNAAF1, SEMA3B, LRRN2, DALRD3, CABIN1,
NCOA1, IVL, TEDAR, JUNB, CIB2, KATNBL1, OPCML, A2M, ZNF7, LMBRD1, PCK2, PCCA, MAPT, TLE6, BTN3A1, RCN3, ACACB, KLK3, SLC48A1, SPN, CD96, KCNJ15, EZH1, LAMC3, KDM4A,
ZNF322P1, SAMD14, ZBED1, BBS1, USP19, SYK, ST3GAL4, GATD3, GZMM, POGZ, ASIC4, HAP1, CHI3L1, UBL3, BPIFA1, EGR4, PPIE, BCAN, OR1F1, TINF2, TBX2, USP34, HAPLN2, ACVR2B, DPM3,
TFR2, HOXC4, PLEKHG6, CDC50B, CA5B, PHF21A, KLHL24, ZNF189, BICD1, ADCY1, GLRA1, MZT2B, RNPEPL1, TBCC, TMPRSS15, LSP1, ZNF721, DEPP1, ANKRD12, WDR76, FLRT1, CLOCK, PC, FLT3LG, RND2,
CRAT, ATRAID, COX7B, DBT, PKD1, PRRX2, STS, PRRG2, SERGEF, C2orf72, ALPK1, NKRF, C3orf18, CXCR1, NBEA, IGBP1, PTPRN, EEF1A1, CSTA, CEBPE, DMTF1, ARC, CDKN2D, DUSP26, LY6G6D,
MPPE1, ATP8B3, IGHD, COX6B1, PRPSAP1, SLC17A5, LOC440434, MMUT, TFF2, NAAA, KCNN1, LRRC14, HOXD10, NDUFB11, FEM1B, HLA-DMA, AP4E1, FGF22, GTF2H2B, EPHB3, LTBP4, TNFRSF8, CORT, TUT7, PCYT2,
DNTT, KRI1, TP53I11, EGR1, ATP5PO, RFX2, S1PR4, EPN2, LMF1, RGS14, CTDSP1, TNFSF18, GFOD1, PLAAT2, UCP3, SPACA9, KCNN4, FUT7, MYO9A, EXD2, TGFBR3, ZG16, VPS26C, OGFOD2, SCPEP1,
MRPS14, ARHGAP4, KCNAB2, DUSP9, TMPRSS5, CYP1A2, GTF2A1, BCKDHA, HDAC11, GABRR2, TRAPPC6A, OLIG2, HOOK2, FBXO24, SLC5A5, NKX2-1, ATP7A, KRT4, ESPN, PGAP3, NFATC4, STXBP6, CIAO1, JAK2, ZNF226,
LDB3, BLVRB, NR4A1, STARD5, KAZALD1, MBOAT2, CEP350, C7, SLC25A14, GUCY1B1, APOA4, LPAR3, CCDC71, COQ8A, ABCA2, ABI2, HADHB, TRNAU1AP, CHN2, SIGIRR, DHDDS, USP39, TNFRSF25, MRPS18C, GNL1,
ACSL5, PER3, TRIM29, HAGH, NUDT2, ANKRD2, MOGAT2, SLC35E1, ADCYAP1, AANAT, CHMP1B, KIAA0894, RBBP9, FABP3, MAN2A2, CACNA1G, LDLRAD4, BPTF, HCK, ZBTB33, PRMT2IP, ATAT1, MAST3, F10, C8ORF60,
RABGAP1, MISP, NDUFA13, HNF4A, GCNT4, SNHG20, TAPT1, UBE2Q1, TULP1, ADO, ZNF354A, IRX5, IRF7, ABCD1, CPT1A, CYP3A5, GYG2, TMED1, ACE2, LAGE3, PLEKHB1, AFG2B, F11, RING1, INTS3,
ANKRD10, MAU2, LRRC17, TRAPPC2, MYOD1, MSI1, GTF2H3, GATM, NPPA, NELFE, MATK, STAMBP, TIMM10B, NAP1L2, ITPKB, LILRB4, ACSS3, DELE1, BAG1, SACK1E, MAFG, SLC6A2, LTB4R, NKIRAS2, MAP2K7,
CIDEB, MED12, GHRHR, ZFR, ZNF518A, NDUFS4, XRCC2, NIN, H2BC12L, PI15, CDH19, IRF5, INO80D, SLC46A3, DENND4C, KIZ, IFIT2, NDUFB7, MYO7A, SLC25A16, USP18, PYY2, NPR1, HAUS2, TBC1D29P,
GRIK5, H6PD, GJB1, RASGRP2, KHDC1L, HINT1, SLC36A1, ABHD6, ENGASE, HOXB3, RDH8, NXT2, DYNC2I1, GSTM5, SPRR2B, AKAP10, C19orf53, SPRR1A, IVD, CASP9, TTBK2, PCDHA2, MORC2, POU6F1, ZNF419,
GRAP2, ZNF324, FAP, TST, HOXC8, IFI30, HOXD1, ACOX2, ATP8A1, RABEP1, TASL, RUFY3, TMEM80, NFASC, FZD1, NCKAP1L, LINC01587, NBPF10, AGAP2, KANK3, TBX4, GGA1, ZSCAN26, PROP1, KCNA6,
JRK, FAM182A, SIGLEC5, LOC647070, KIF5C, RGS5, GGTLC2, CD5, STAG3L1, CAMLG, GPM6A, NDRG1, DIP2A, GLP1R, NTNG1, MRPS11, ZNF688, CD8A, ITPK1, GJA3, KCNK5, ASAH1, NR1H4, PCDH1, USF2,
APOE, NOVA2, ATP6V0B, CYBB, NENF, YIPF2, EXOC3, CDK5RAP2, PIPOX, IDH3G, AEBP1, MUC2, XIST, RAD17, PPM1E, SLC15A1, DYRK1B, FOXD3, KHDC4, ZNF232, KLK13, HTR4, PQBP1, MCF2L, RNF25,
GAP43, MUC5AC, TMEM204, EXD3, CEACAM3, SLC27A3, TLE2, COX6A1, LPIN2, LY6D, ZNF528, RBMX2, TMBIM4, OSBPL2, EVI2B, CHIA, SYF2, SLC2A3, AQR, STAB2, H3C8, MAGEF1, ASS1, UNC5B, ZNF507,
TAF13, THAP3, NEFM, SYNE2, SUCLG1, SNCA, INPP5E, SUPT7L, KRT24, ZFY, TMEM40, ZBP1, PRR4, ASNS, ARHGEF10L, IGHG1, METTL25B, GSTA1, PRTN3, SAG, SYT1, ZNF75D, SLC35A1, IGLL3P, SLC15A2,
GRM4, PDE4C, SEMA3G, ITGA4, CHRNB2, CEMP1, CABP2, NUDT6, RASA4, ESRP1, MAPK3, INO80B, LILRB1, ECI1, TUBA4B, CHRDL1, ALLC, PAPPA2, LRFN4, NDUFB1, CFAP70, FAM3A, IL16, TOP3B, THRA,
NPRL2, ERP44, NR0B1, RIOK3, LDB1, SIRT5, INVS, YIF1A, MID1IP1, RPGR, KIAA0485, RREB1, CCPG1, GABARAPL3, CYP11B1, N4BP3, PLEKHO2, ACTL8, ACAN, PNLIPRP2, ODAD2, RALBP1, DRC4, PIN1P1, EBLN2,
ARVCF, PPARD, ADH1A, NIPSNAP3B, PDLIM4, GSTM1, RNFT1, JPH3, TENT5A, ARPP19, CEACAM6, ANKRD36, LOC389906, BARX2, CNOT8, NHEJ1, BBIP1, C1orf35, PDE8A, NEB, TEP1, KRT17, NR2F1, MSH3, BCL2,
MAP3K10, WNT6, MXD4, PDE4B, ALDH3A1, FCGBP, ACP5, IFT70A, BRF2, COQ8B, SLC38A10, DBP, USP8, TACO1, KCNE4, FUT6, NFYA, GRK6, GRPR, GUCY1A2, NYX, BTNL3, CDON, LAMTOR2, PHKA2,
ANO2, TDRD3, PLD2, SECISBP2, ABCD4, FAM107A, MEPE, LAT2, GRIK1, GPR107, ABCB6, ATP5ME, INTS11, DOK1, NHERF2, HDAC5, SATB1, SFRP5, ENOX1, ZDHHC11, GAS7, COMP, HGFAC, AFTPH, TBC1D17,
ZIM2, CARS1, FOXF1, SETDB1, A1CF, CCDC9, PDE5A, SAP30L, UCP2, NLRX1, FLRT2, SRGAP3, GLCE, ARHGEF11, SERPINI1, TLK1, PDE4D, DOCK6, TUT4, H2AC13, TLN2, ATP2A3, IGL, LAMA2, ADCY8,
BRWD1, C1RL, PTPRC, ZNF304, GP1BA, FAM184A, CNNM1, GHRH, RAB11FIP3, MIA2, PODXL2, SCGB2A2, UAP1L1, SPAST, IPPK, DENND6B, SOX15, PNRC1, TP53TG5, CCN5, COX7A2, PAPOLG, PARD6A, BMAL1, RHBG,
COL5A3, SNRPN, HLA-DOB, HRG, SPDEF, ADH1B, ANXA2P3, CROCC, TMEM267, PDE4DIP, DDX3Y, NIPAL3, MUC6, ABCA5, CYP2C9, TERT, IMPA2, HTATSF1, ARHGEF2, RIPPLY3, C8A, KCMF1, GRM7, HUWE1, ARTN,
WNT10B, MAGI2, MLXIPL, PPOX, TDP2, SEMA6A, HSPB7, CDC42BPA, TMEM176A, OGG1, FARP2, GYPE, TPPP, WARS1, PMM1, TTYH1, CENPO, ITM2C, MIA3, HUNK, ALDH3B1
